Organism: Rattus norvegicus
Source: miRDB v6.0
Method: targets predicted by MirTarget, scored from 50 to 100; a score above 80 is most likely real

Predicted targets, score 80 to 90 (13):
- Clock (clock circadian regulator)
- Spats2 (spermatogenesis associated, serine-rich 2)
- Has2 (hyaluronan synthase 2)
- Stx7 (syntaxin 7)
- Mei4 (meiotic double-stranded break formation protein 4)
- Cry1 (cryptochrome circadian regulator 1)
- Pds5b (PDS5 cohesin associated factor B)
- Plp1 (proteolipid protein 1)
- Vcl (vinculin)
- Diaph3 (diaphanous-related formin 3)
- Ednra (endothelin receptor type A)
- Rab21 (RAB21, member RAS oncogene family)
- Klra2 (killer cell lectin-like receptor, subfamily A, member 2)

Predicted targets, score 90 to 100 (4):
- Aadat (aminoadipate aminotransferase)
- Mex3c (mex-3 RNA binding family member C)
- Fkbp9 (FKBP prolyl isomerase 9)
- Elp2 (elongator acetyltransferase complex subunit 2)

microRNA: rno-miR-3074
